Therapeutic Target Database, successful target

Drugs by highest clinical status
Approved: Iron Dextran (activator); Voxelotor (modulator); Iron (activator)
Phase 3: PolyHeme (modulator); Efaproxyn (inhibitor)
Phase 2/3: Hemoglobin raffimer (modulator); GBT021601
Phase 2: FBS-0701 (modulator); HQK-1001 (inducer); 5-hydroxymethyl-2-furfural (modulator)
Phase 1/2: OXY-111A (enhancer); CTX110
Discontinued in Phase 3: Hemoximer (antagonist)
Discontinued in Phase 2: VX-366 (inhibitor)
Discontinued in Phase 1: HRC-302 (modulator)
Terminated: RHb1.1 (modulator); HRC-102 (modulator); HRC-201 (enhancer); HRC-101 (modulator); AN-10 (modulator); Diaspirin crosslinked hemoglobin (modulator)
Investigative: SEBACIC ACID (inhibitor); 4-Carboxycinnamic Acid (inhibitor); 2,6-DICARBOXYNAPHTHALENE (inhibitor); 4-[(5-methoxy-2-methylphenoxy)methyl]pyridine (inhibitor); 1,3,5-BENZENETRICARBOXYLIC ACID (inhibitor); 2-[(2-methoxy-5-methylphenoxy)methyl]pyridine (inhibitor); Heme (inhibitor)

Function: Involved in oxygen transport from the lung to the various peripheral tissues.
Class: Pore-forming globin
Synonyms: Hemoglobin subunit alpha; Hemoglobin alpha chain; HBA1; Alpha-globin
Gene: HBA2
Target: Hemoglobin (HB)
